increased prepulse inhibition
Mus musculus, Mouse Genome Informatics, Mammalian Phenotype annotations of single-gene genotypes

increase in the ability of a relatively mild stimulus to suppress the response to a strong, startle-eliciting stimulus

Identifier: MP:0009141
Synonyms: increased PPI
Parent terms: is a abnormal prepulse inhibition

Genes whose perturbation gives this phenotype (68):
- Hjv (hemojuvelin BMP co-receptor): Hjv<tm1b(KOMP)Wtsi>/Hjv<tm1b(KOMP)Wtsi>
- Fam53a (family with sequence similarity 53, member A): Fam53a<em1(IMPC)Ccpcz>/Fam53a<em1(IMPC)Ccpcz>
- Mmp20 (matrix metallopeptidase 20 (enamelysin)): Mmp20<em1(IMPC)Ccpcz>/Mmp20<em1(IMPC)Ccpcz>
- Vdr (vitamin D (1,25-dihydroxyvitamin D3) receptor): Vdr<em1(IMPC)Hmgu>/Vdr<em1(IMPC)Hmgu>
- D130043K22Rik (RIKEN cDNA D130043K22 gene): D130043K22Rik<tm1b(KOMP)Wtsi>/D130043K22Rik<tm1b(KOMP)Wtsi> PMID:27510895
- Tcf4 (transcription factor 4): Tcf4<em1Bdph>/? PMID:29222403
- Tdo2 (tryptophan 2,3-dioxygenase): Tdo2<tm1b(KOMP)Mbp>/Tdo2<+>
- Mphosph9 (M-phase phosphoprotein 9): Mphosph9<tm1e.1(EUCOMM)Hmgu>/Mphosph9<tm1e.1(EUCOMM)Hmgu>
- Aph1c (aph1 homolog C, gamma secretase subunit): Aph1c<tm1b(KOMP)Wtsi>/Aph1c<tm1b(KOMP)Wtsi>
- Selenot (selenoprotein T): Selenot<em1(IMPC)Mbp>/Selenot<em1(IMPC)Mbp>
- Grid1 (glutamate receptor, ionotropic, delta 1): Grid1<em1(IMPC)J>/Grid1<em1(IMPC)J>
- Fmr1 (fragile X messenger ribonucleoprotein 1): Fmr1<tm1Cgr>/Y PMID:14981523; Fmr1<tm1Cgr>/Y PMID:25432536; Fmr1<tm1Cgr>/Y PMID:11301211; 1 more
- Cd27 (CD27 antigen): Cd27<em1(IMPC)Ccpcz>/Cd27<em1(IMPC)Ccpcz>
- Grm4 (glutamate receptor, metabotropic 4): Grm4<tm1Dgen>/Grm4<tm1Dgen>
- Fbxo30 (F-box protein 30): Fbxo30<tm1b(KOMP)Wtsi>/Fbxo30<+>
- Jun (Jun proto-oncogene, AP-1 transcription factor subunit): Jun<em1(IMPC)Mbp>/Jun<+>
- Septin5 (septin 5): Septin5<tm1Wtr>/Septin5<tm1Wtr> PMID:19240081
- Aak1 (AP2 associated kinase 1): Aak1<tm1b(EUCOMM)Hmgu>/Aak1<tm1b(EUCOMM)Hmgu>
- Grin2b (glutamate receptor, ionotropic, NMDA2B (epsilon 2)): Grin2b<tm1Mim>/Grin2b<+> PMID:11488959
- Clptm1l (CLPTM1-like): Clptm1l<em1(IMPC)J>/Clptm1l<em1(IMPC)J>
- Dyrk1b (dual-specificity tyrosine phosphorylation regulated kinase 1b): Dyrk1b<tm1b(EUCOMM)Wtsi>/Dyrk1b<+>
- Sox14 (SRY (sex determining region Y)-box 14): Sox14<em1(IMPC)Ccpcz>/Sox14<+>
- Fus (fused in sarcoma): Fus<tm1.1(KOMP)Vlcg>/Fus<+>
- Scn9a (sodium channel, voltage-gated, type IX, alpha): Scn9a<tm1Dgen>/Scn9a<+>
- Htr1f (5-hydroxytryptamine (serotonin) receptor 1F): Htr1f<tm1Dgen>/Htr1f<tm1Dgen>
- Disc1 (disrupted in schizophrenia 1): Disc1<tm1(DISC1/DISC1FP1,DISC1FP1/DISC1,DISC1)Xzho>/Disc1<del> PMID:24908665; Disc1<em1(IMPC)Mbp>/Disc1<em1(IMPC)Mbp>
- Cbarp (calcium channel, voltage-dependent, beta subunit associated regulatory protein): Cbarp<tm1.1Yamo>/Cbarp<tm1.1Yamo> PMID:26136667
- Prdm8 (PR domain containing 8): Prdm8<em1(IMPC)Wtsi>/Prdm8<+>
- Lurap1l (leucine rich adaptor protein 1-like): Lurap1l<em1(IMPC)J>/Lurap1l<em1(IMPC)J>
- Tasor2 (transcription activation suppressor family member 2): Tasor2<em1(IMPC)J>/Tasor2<em1(IMPC)J>
- Comt (catechol-O-methyltransferase): Comt<tm1(COMT)Xzho>/Comt<tm1(COMT)Xzho> PMID:24509724; Comt<tm2(COMT)Xzho>/Comt<tm2(COMT)Xzho> PMID:24509724
- Dnmbp (dynamin binding protein): Dnmbp<em1(IMPC)Mbp>/Dnmbp<em1(IMPC)Mbp>
- Dusp12 (dual specificity phosphatase 12): Dusp12<em1(IMPC)Mbp>/Dusp12<+>
- Setmar (SET domain without mariner transposase fusion): Setmar<tm1a(EUCOMM)Wtsi>/Setmar<tm1a(EUCOMM)Wtsi>
- Spns1 (SPNS lysolipid transporter 1, lysophospholipid): Spns1<tm1a(EUCOMM)Wtsi>/Spns1<+>
- Gabbr1 (gamma-aminobutyric acid type B receptor subunit 1): Gabbr1<tm1Pngl>/Gabbr1<+> PMID:11414794
- Bex3 (brain expressed X-linked 3): Bex3<em1Jjcar>/Bex3<em1Jjcar> PMID:33100228; Bex3<em2Jjcar>/Bex3<em2Jjcar> PMID:33100228
- Mpi (mannose phosphate isomerase): Mpi<tm1a(EUCOMM)Wtsi>/Mpi<+>
- Dbn1 (drebrin 1): Dbn1<tm1b(KOMP)Wtsi>/Dbn1<+>
- Ap4e1 (adaptor-related protein complex AP-4, epsilon 1): Ap4e1<tm1b(KOMP)Wtsi>/Ap4e1<tm1b(KOMP)Wtsi>
- Arhgef12 (Rho guanine nucleotide exchange factor 12): Arhgef12<tm1b(KOMP)Wtsi>/Arhgef12<+>
- Cmya5 (cardiomyopathy associated 5): Cmya5<tm1Cap>/Cmya5<tm1Cap> PMID:34037836
- Chd8 (chromodomain helicase DNA binding protein 8): Chd8<tm2.1Kei>/Chd8<+> PMID:27602517; Chd8<tm1Kei>/Chd8<+> PMID:27602517
- Cyfip2 (cytoplasmic FMR1 interacting protein 2): Cyfip2<tm1(KOMP)Vlcg>/Cyfip2<+> PMID:25432536
- 5031439G07Rik (RIKEN cDNA 5031439G07 gene): 5031439G07Rik<em1(IMPC)Mbp>/5031439G07Rik<em1(IMPC)Mbp>
- Dnm1l (dynamin 1-like): Dnm1l<em1Hise>/Dnm1l<em1Hise> PMID:31603426
- Iah1 (isoamyl acetate-hydrolyzing esterase 1 homolog): Iah1<tm1b(EUCOMM)Hmgu>/Iah1<tm1b(EUCOMM)Hmgu>
- Parp1 (poly (ADP-ribose) polymerase family, member 1): Parp1<tm1b(EUCOMM)Hmgu>/Parp1<tm1b(EUCOMM)Hmgu>
- Herc3 (hect domain and RLD 3): Herc3<tm1a(EUCOMM)Wtsi>/Herc3<tm1a(EUCOMM)Wtsi>
- Zscan10 (zinc finger and SCAN domain containing 10): Zscan10<Gt(285B6)1.1Cmhd>/Zscan10<Gt(285B6)1.1Cmhd> PMID:25111779
- Yipf5 (Yip1 domain family, member 5): Yipf5<tm1b(EUCOMM)Hmgu>/Yipf5<+>
- Laptm4a (lysosomal-associated protein transmembrane 4A): Laptm4a<tm1b(EUCOMM)Hmgu>/Laptm4a<tm1b(EUCOMM)Hmgu>
- Erlec1 (endoplasmic reticulum lectin 1): Erlec1<em1(IMPC)Mbp>/Erlec1<em1(IMPC)Mbp>
- Ntsr2 (neurotensin receptor 2): Ntsr2<tm1Dafe>/Ntsr2<tm1Dafe> PMID:20399236
- Apcdd1 (adenomatosis polyposis coli down-regulated 1): Apcdd1<em1(IMPC)Mbp>/Apcdd1<em1(IMPC)Mbp>
- Ptdss1 (phosphatidylserine synthase 1): Ptdss1<tm1b(EUCOMM)Hmgu>/Ptdss1<tm1b(EUCOMM)Hmgu>
- Prss33 (serine protease 33): Prss33<em1(IMPC)Ccpcz>/Prss33<em1(IMPC)Ccpcz>
- Mccc2 (methylcrotonoyl-Coenzyme A carboxylase 2 (beta)): Mccc2<em1(IMPC)J>/Mccc2<+>
- Krt8 (keratin 8): Krt8<tm1b(EUCOMM)Hmgu>/Krt8<+>
- Fbxw18 (F-box and WD-40 domain protein 18): Fbxw18<em1(IMPC)Ccpcz>/Fbxw18<+>
- Ubl4b (ubiquitin-like 4B): Ubl4b<em1(IMPC)Ccpcz>/Ubl4b<em1(IMPC)Ccpcz>
- Pole2 (polymerase (DNA directed), epsilon 2 (p59 subunit)): Pole2<em1(IMPC)Mbp>/Pole2<+>
- Grid2 (glutamate receptor, ionotropic, delta 2): Grid2<tm1Mim>/Grid2<tm1Mim> PMID:11488959
- Rnf103 (ring finger protein 103): Rnf103<tm1.1Thg>/Rnf103<tm1.1Thg> PMID:18958194
- Impa2 (inositol monophosphatase 2): Impa2<tm1.2Tohn>/Impa2<tm1.2Tohn> PMID:23205734
- Ror1 (receptor tyrosine kinase-like orphan receptor 1): Ror1<em1(IMPC)Ccpcz>/Ror1<+>
- Prss57 (serine protease 57): Prss57<em1(IMPC)Ccpcz>/Prss57<em1(IMPC)Ccpcz>
- Cav3 (caveolin 3): Cav3<em1(IMPC)Kmpc>/Cav3<em1(IMPC)Kmpc>
